Organism: Homo sapiens
Source: Gene Ontology annotations
Aspect: biological process
Evidence codes: IBA biological aspect of ancestor

Genes annotated directly (1):
- INCENP (inner centromere protein): involved in, IBA

GO term: meiotic spindle midzone assembly
The formation of the spindle midzone, the area in the center of the spindle where the spindle microtubules from opposite poles overlap, as a part of the process of meiosis.
Identifier: GO:0051257
Synonyms: meiotic spindle midzone biogenesis; meiotic spindle midzone biosynthesis; meiotic spindle midzone formation; spindle midzone assembly involved in meiosis; spindle midzone biogenesis involved in meiosis; spindle midzone biosynthesis involved in meiosis
Parent terms: is a spindle midzone assembly; is a meiotic cell cycle process; part of meiotic nuclear division
